Kinase: NEK5 (NIMA related kinase 5)
Species: Homo sapiens
Database: KEA3, prePPI library
Content: binding partners predicted by PrePPI

Interacting proteins (190):
CSNK1A1L, NEK5, ILK, MYLK3, MAPK7, HSP90AA1, PRKCG, SRC, SPAG17, PRKX, PRKY, STK33, MAP3K5, RAD50, RPS6KA5, GRB2, CHEK1, PRKCB, LIMK1, MAPK14, MAPK6, YWHAE, NEK4, RAF1, STK25,
ACVR1C, MAPK15, PAK6, PDGFRB, PRKACB, ULK2, DYRK3, MAPK3, CSNK1G1, TRIB3, NEK11, CSNK2A1, NEK2, STK32C, DCLK2, YWHAH, MAP3K3, AURKA, MARK2, MYLK, HIPK3, RIPK1, CAMKK2, OXSR1, MAPK11,
RPS6KB2, GRK5, DAPK3, MAP3K4, PRKACG, WNK2, CCNA1, CHUK, CAMK2B, NEK8, CCNA2, RPS6KC1, CDKL4, MAP3K8, PRKAR1B, PRKG1, AAK1, MARK3, PDIK1L, PRKD3, PRKCA, CCND1, IRAK4, STK31, ROCK1,
PDPK2P, BUB1, APP, MINK1, NEK1, HDAC1, YWHAG, MYLK4, AKT2, MAST4, SCYL3, PDPK1, PLK5, CSNK2A2, GSK3A, HIPK1, EPHA10, CCNB1, ARRB2, MAP2K7, NEK9, RIOK3, MAP3K19, MAK, DCLK1,
AKT1, TNNI3K, MUSK, CDKL2, HSP90AB1, CDK20, MAPK4, LIMK2, CDK2, TEC, GIT1, GRK4, PRKAA1, STAT1, MAP3K1, MAP3K10, MAP2K1, EFCAB6, MAPK1, CAMKV, TGFBR1, PRKACA, CAMK2A, NEK7, NRBP2,
GRK2, NEK6, RPS6KA3, ULK1, CSNK1G2, MAP4K1, TEX14, NPR1, PSKH2, IKBKE, CDK4, CIT, PTK7, MAP3K21, ANKK1, BMX, PLK1, CAMK1, NEK10, EPHA5, RPS6KB1, MAPKAPK5, HIPK4, CAMK1D, PNCK,
MAP3K7, EGFR, MAPK12, IRAK1, PAK1, PKN3, PSKH1, PHKG2, PXK, COBL, CSNK1E, ERN2, PRKCE, ULK4, PAK2, PKN1, DAPK2, SUMO2, PRKAR2B, NEK3, STK11, GRK7, PRKD1, PRKCD, GRK1,
CDK1, CAMKK1, ULK3, KSR2, RPS6KA6, ABL1, PRKCZ, MMS19, GSK3B, PRKCQ, ABL2, PIM3, PRKAR2A, NIM1K, MAP3K14
